VMRC-LCD
Homo sapiens, Harmonizome dataset Sanger Dependency Map Cancer Cell Line Proteomics

cell line derived from Non-Small Cell Lung Carcinoma Unknown (Cell Model Passports, SIDM00320)

Link: https://cellmodelpassports.sanger.ac.uk/passports/SIDM00320
Set type: cell line
Association: gene-cell line associations by differential expression of genes across cell lines
Measurement: protein expression by mass spectrometry

Higher abundance (100):
- ACOT13 (acyl-CoA thioesterase 13)
- ATL2 (atlastin GTPase 2)
- BAZ1B (bromodomain adjacent to zinc finger domain 1B)
- BAZ2A (bromodomain adjacent to zinc finger domain 2A)
- CANX (calnexin)
- CCSER2 (coiled-coil serine rich protein 2)
- CDK5RAP3 (CDK5 regulatory subunit associated protein 3)
- CLPX (caseinolytic mitochondrial matrix peptidase chaperone subunit X)
- COMTD1 (catechol-O-methyltransferase domain containing 1)
- CS (citrate synthase)
- CXorf38 (chromosome X open reading frame 38)
- DDRGK1 (DDRGK domain containing 1)
- DDX5 (DEAD-box helicase 5)
- DDX56 (DEAD-box helicase 56)
- DKC1 (dyskerin pseudouridine synthase 1)
- DNTTIP2 (deoxynucleotidyltransferase terminal interacting protein 2)
- EARS2 (glutamyl-tRNA synthetase 2, mitochondrial)
- EBNA1BP2 (EBNA1 binding protein 2)
- ENDOG (endonuclease G)
- ESF1 (ESF1 nucleolar pre-rRNA processing protein)
- FAHD2A (fumarylacetoacetate hydrolase domain containing 2A)
- GATB (glutamyl-tRNA amidotransferase subunit B)
- GATC (glutamyl-tRNA amidotransferase subunit C)
- GLYATL3 (glycine-N-acyltransferase like 3)
- GPATCH4 (G-patch domain containing 4 (gene/pseudogene))
- GPRIN1 (G protein regulated inducer of neurite outgrowth 1)
- HACD3 (3-hydroxyacyl-CoA dehydratase 3)
- HADHA (hydroxyacyl-CoA dehydrogenase trifunctional multienzyme complex subunit alpha)
- HADHB (hydroxyacyl-CoA dehydrogenase trifunctional multienzyme complex subunit beta)
- HAUS5 (HAUS augmin like complex subunit 5)
- HIGD2A (HIG1 hypoxia inducible domain family member 2A)
- HNRNPA1 (heterogeneous nuclear ribonucleoprotein A1)
- HNRNPAB (heterogeneous nuclear ribonucleoprotein A/B)
- HNRNPR (heterogeneous nuclear ribonucleoprotein R)
- HPDL (4-hydroxyphenylpyruvate dioxygenase like)
- HSPA9 (heat shock protein family A (Hsp70) member 9)
- IMP4 (IMP U3 small nucleolar ribonucleoprotein 4)
- LIN28B (lin-28 RNA binding posttranscriptional regulator B)
- LOC105375028 (uncharacterized LOC105375028)
- MARS2 (methionyl-tRNA synthetase 2, mitochondrial)
- MATR3 (matrin 3)
- MGME1 (mitochondrial genome maintenance exonuclease 1)
- MKI67 (marker of proliferation Ki-67)
- MKKS (MKKS centrosomal shuttling protein)
- MTHFD2 (methylenetetrahydrofolate dehydrogenase (NADP+ dependent) 2, methenyltetrahydrofolate cyclohydrolase)
- MYEF2 (myelin expression factor 2)
- NDUFA6 (NADH:ubiquinone oxidoreductase subunit A6)
- NDUFAB1 (NADH:ubiquinone oxidoreductase subunit AB1)
- NDUFAF4 (NADH:ubiquinone oxidoreductase complex assembly factor 4)
- NDUFB10 (NADH:ubiquinone oxidoreductase subunit B10)
- NDUFS2 (NADH:ubiquinone oxidoreductase core subunit S2)
- NDUFS7 (NADH:ubiquinone oxidoreductase core subunit S7)
- NGDN (neuroguidin)
- NNT (nicotinamide nucleotide transhydrogenase)
- NOL10 (nucleolar protein 10)
- NOLC1 (nucleolar and coiled-body phosphoprotein 1)
- NOP16 (NOP16 nucleolar protein)
- NOP2 (NOP2 nucleolar protein)
- NOP56 (NOP56 ribonucleoprotein)
- NUDT19 (nudix hydrolase 19)
- OAT (ornithine aminotransferase)
- PAM16 (presequence translocase associated motor 16)
- PDCD11 (programmed cell death 11)
- PDSS2 (decaprenyl diphosphate synthase subunit 2)
- PGAM5 (PGAM family member 5, mitochondrial serine/threonine protein phosphatase)
- PLAG1 (PLAG1 zinc finger)
- POP1 (POP1 ribonuclease P/MRP subunit)
- PREB (prolactin regulatory element binding)
- QRSL1 (glutaminyl-tRNA amidotransferase subunit QRSL1)
- RBM28 (RNA binding motif protein 28)
- RBM34 (RNA binding motif protein 34)
- RCC1 (regulator of chromosome condensation 1)
- RDH14 (retinol dehydrogenase 14)
- RIF1 (replication timing regulatory factor 1)
- RPL7L1 (ribosomal protein L7 like 1)
- RSL1D1 (ribosomal L1 domain containing 1)
- RTN4IP1 (reticulon 4 interacting protein 1)
- SAFB2 (scaffold attachment factor B2)
- SEC63 (SEC63 protein translocation regulator)
- SFPQ (splicing factor proline and glutamine rich)
- SFXN1 (sideroflexin 1)
- SFXN4 (sideroflexin 4)
- SHMT2 (serine hydroxymethyltransferase 2)
- SLTM (SAFB like transcription modulator)
- SMARCA5 (SNF2 related chromatin remodeling ATPase 5)
- SMIM20 (small integral membrane protein 20)
- SPRYD4 (SPRY domain containing 4)
- STAG2 (STAG2 cohesin complex component)
- TCN1 (transcobalamin 1)
- TMED5 (transmembrane p24 trafficking protein 5)
- TRAP1 (TNF receptor associated protein 1)
- TSFM (Ts translation elongation factor, mitochondrial)
- UFL1 (UFM1 specific ligase 1)
- UTP14A (UTP14A small subunit processome component)
- UTP18 (UTP18 small subunit processome component)
- WDR36 (WD repeat domain 36)
- YLPM1 (YLP motif containing 1)
- ZBTB18 (zinc finger and BTB domain containing 18)
- ZFR (zinc finger RNA binding protein)
- ZNF638 (zinc finger protein 638)

Lower abundance (99):
NR2C2AP THUMPD1 PSMD1 LARP7 CAPZB ZBTB48 DCTN4 GMPR2 CNOT12 SETD2 SHPK DYNLL1P7 STRIP2 HIF1AN CHMP2B MRFAP1 EFCAB14 TPM4 HIP1 DHFR RTF1 IQGAP1 YWHAB KNSTRN CRYBG1
TDRD7 PSMD3 RB1 SPATS2 VPS25 NAE1 CAPN1 UBL7 MARK3 KCMF1 EIF1AX RWDD1 C19orf53 HRCT1 GDAP2 ARFGAP2 ARPC5 LAMB1 CNN3 NRP2 PDCD6IP MAP4 MLKL GNAI2 TMED8
TPD52L2 PPM1A PPP1R12A CCDC73 AAMP CXCL11 PHACTR4 LOC101928572 RBMS2 AKT2 HEBP1 RELA SS18 RBX1 SMARCA2 BOD1L1 GOLGA4 RAB29 KANK1 PLIN3 MYL6 HELZ PPP4C AAK1 CCDC71
ARPC4 JADE1 KCTD1 TPT1 HDAC4 FILIP1 PITPNA CARM1 PLPP6 UNC45A ABCB8 CSRP1 ZNF24 UBP1 REPS1 DNAJC13 CAPNS1 HESX1 LOC105369341 RBBP7 BMI1 RPL36A ARFGAP1 NUFIP1
